GO term: class I DNA-(apurinic or apyrimidinic site) endonuclease activity
Species: Sus scrofa
Database: Gene Ontology annotations
Description: Catalysis of the cleavage of an AP site 3' of the baseless site by a beta-lyase mechanism, leaving an unsaturated aldehyde, termed a 3'-(4-hydroxy-5-phospho-2-pentenal) residue, and a 5'-phosphate.
Identifier: GO:0140078
Synonyms: AP site-DNA 5'-phosphomonoester-lyase activity; class I DNA-(apurinic or apyrimidinic site) lyase activity; DNA-(apurinic or apyrimidinic site) 5'-phosphomonoester-lyase activity; DNA-(apurinic or apyrimidinic site) lyase activity
Parent terms: is a DNA-(apurinic or apyrimidinic site) endonuclease activity; is a carbon-oxygen lyase activity
Aspect: molecular function
Evidence codes: IEA electronic annotation; ISS sequence or structural similarity

Genes annotated directly (1):
- RPS3 (ribosomal protein S3): enables, IEA; ISS

Genes annotated directly: enables, IEA (8):
ALKBH1 NEIL1 NEIL2 NEIL3 NTHL1 POLB XRCC5 XRCC6
